ZNF365 (zinc finger protein 365)
Homo sapiens, ChEA3, Enrichr query co-occurrence library

Content: the 300 genes that most often appear with the factor in gene lists submitted for enrichment analysis

Co-occurring genes (298):
EGR2, FOS, BHLHE40, KCNMA1, SERPINB8, EGR1, SGK1, CADPS2, ENC1, PXDN, PMEPA1, RGS4, TNC, DDR2, IGFBP3, PCDHB16, ITPR1, MAP1B, SERPINE1, CHN1, PLPPR3, DLEC1, NGEF, NUAK1, DUSP6,
HDAC9, CCN2, HHAT, MPP2, HOOK1, CAMK2N1, SPOCK1, DPYSL2, DCLK1, ADAM12, NREP, SERPINE2, MRTFA, NCOA3, SMAD7, ARID5B, CREB5, POLR1G, RASGRP1, PLAU, PTHLH, FGFR1, PTGS2, CXXC1, SYTL2,
ANK3, SNAP25, PRKCB, NRG1, CSTB, AURKB, SYT1, CAMTA1, THBS1, PRDM1, CCL2, INHBA, TGFBR3, RPS6KA2, SMIM29, METAP2, KIF5C, NTM, MLF2, NEGR1, CXCL8, PCDH9, CACNA1A, PRNP, ERRFI1,
CAMK1D, SMAD3, DUSP5, ARL4C, SYT11, NRCAM, PPP2R2B, EFNA5, DNM3, TXNIP, VSIG2, PKN1, LIF, BDNF, ACTN1, CDC42EP3, RGS2, FOXO1, B3GNT2, STAT4, VAV3, PALLD, NT5E, RCAN2, CPA4,
MICAL2, GRIN2A, EPHA4, INPP4B, IER3, PCDH7, DOCK10, BACH2, CADM1, TGFBI, SLC8A1, ABCA1, SYNE1, PHLDA1, NTRK2, ATP1B1, CXCL10, NNMT, PRSS23, PFKFB3, SORL1, TPM1, PRUNE2, PRXL2A, NEXN,
CDH2, TGFB2, COL5A1, PLCB1, SCG5, SEMA3C, ALCAM, PKIA, ARHGEF3, PTP4A3, PDE5A, MGLL, SEMA3A, MEF2C, TRIB1, TMEM158, SOX9, TENM4, DKK3, DIO2, PGM2L1, SERTAD4, SCN2A, HOPX, ADM,
TCF7L2, PLXNA2, ICAM1, CACNA2D3, ADAMTS1, MATN2, PTGER4, STAT1, FGF1, TUFT1, TRIM9, EDN1, GEM, PSD3, VCAN, TINAGL1, NRP1, ZMIZ1, TPPP, HTRA1, FN1, ITPKA, LPAR1, GAS7, PTPRE,
LYPD1, RUNX1, NMNAT2, RORA, ATXN1, CNTN1, NUPR1, CCND1, MYCBP2, PLXNA1, SCG2, NCALD, GADD45B, CDKN1A, GLS2, TSPAN2, SOX4, CD44, NR4A2, LOXL2, SNCA, DDIT4, ADCY1, SERPINI1, PAPPA,
ADAM19, NFIA, ENO2, PHACTR2, AMIGO2, FHL2, TRAF3, CNTNAP2, NAV3, OSER1, CCND2, COL4A1, FYN, TIMP3, LTBP1, HOOK2, SV2B, PLK2, NBEA, ETV1, ZCCHC24, RGCC, EGR3, RETREG1, DKK1,
TNFAIP3, NPTX1, ERC2, INA, ALDH1A3, SORBS2, DUSP4, CRIM1, ACTA2, SEMA5A, NFIL3, KALRN, BHLHE41, DUSP12, FHOD3, EEF1A2, LONRF2, LAMC2, TGM2, TSPAN5, FLRT2, SPRY4, JAZF1, PRKACB, CHEK2,
GPX3, PNMA2, ETV5, FLNC, LMNA, CDH13, OPCML, ANGPTL4, XYLT1, NEDD4L, ABLIM1, PLOD2, NRXN3, LIMCH1, CXCL2, PLXDC2, AK5, CDK14, PIK3R1, IGFBP5, DDAH1, PRICKLE2, CAV1, NAV2, EFEMP1,
CAVIN1, SORBS1, EPHX1, DPP4, EMP1, PLPPR4, PTPRN2, STMN2, BMPER, CLSTN2, PDE4D, ENPP2, MAP3K8, PPP1R3C, EPAS1, KLF6, VCL, NELL2, GAP43, HBEGF, MAN1A1, CEBPB, PLPP3
